GO term: mitochondrial outer membrane permeabilization
Species: Sus scrofa
Database: Gene Ontology annotations
Description: The process by which the mitochondrial outer membrane becomes permeable to the passing of proteins and other molecules from the intermembrane space to the cytosol as part of the apoptotic signaling pathway.
Identifier: GO:0097345
Synonyms: mitochondrion outer membrane permeabilization; MOMP
Parent terms: is a positive regulation of mitochondrial membrane permeability involved in apoptotic process; part of apoptotic signaling pathway
Aspect: biological process
Evidence codes: IBA biological aspect of ancestor; IEA electronic annotation; ISS sequence or structural similarity

Genes annotated directly (4):
- BLOC1S2 (biogenesis of lysosomal organelles complex 1 subunit 2): involved in, IEA
- BNIP3 (BCL2 interacting protein 3): involved in, IEA
- RHOT2 (ras homolog family member T2): involved in, IBA; IEA; ISS
- VDAC2 (voltage dependent anion channel 2): involved in, ISS
